Retinal hole
Homo sapiens, Human Phenotype Ontology gene annotations

A full-thickness defect in the retina.

Identifier: HP:0011530
Synonyms: Retinal holes
Parent terms: is a Retinal perforation

Genes with this phenotype in their diseases (6):
- COL2A1 (collagen type II alpha 1 chain): Stickler syndrome type 1 (OMIM:108300, 17/25)
- CTNNB1 (catenin beta 1): exudative vitreoretinopathy 7 (OMIM:617572)
- FZD4 (frizzled class receptor 4): exudative vitreoretinopathy 1 (OMIM:133780, 4/14)
- LRP5 (LDL receptor related protein 5): exudative vitreoretinopathy 1 (OMIM:133780, 4/14)
- NDP (norrin cystine knot growth factor NDP): exudative vitreoretinopathy 2, X-linked (OMIM:305390, occasional)
- ZNF408 (zinc finger protein 408): exudative vitreoretinopathy 6 (OMIM:616468, 1/6)
